Organism: Bos taurus
Source: Gene Ontology annotations
Aspect: cellular component
Evidence codes: IEA electronic annotation; ISS sequence or structural similarity

Genes annotated directly (2):
- ANG (angiogenin, ribonuclease, RNase A family, 5): part of, ISS
- RNH1 (ribonuclease/angiogenin inhibitor 1): part of, IEA

GO term: angiogenin-PRI complex
A stable heterodimer of angiogenin and placental ribonuclease inhibitor; interaction between angiogenin and PRI prevents angiogenin binding to its receptor to stimulate angiogenesis.
Identifier: GO:0032311
Synonyms: angiogenin-placental ribonuclease inhibitor complex
Parent terms: is a extracellular protein-containing complex
